Organism: Drosophila melanogaster
Source: Alliance of Genome Resources disease annotations
Evidence codes: IEA electronic annotation

Associated genes (2):
- blp (black pearl): implicated via orthology, IEA based on PAM16 (Hsa)
- CG1409 (uncharacterized protein): implicated via orthology, IEA based on PAM16 (Hsa)

Disease: spondylometaphyseal dysplasia Megarbane-Dagher-Melike type
A spondylometaphyseal dysplasia that has material basis in homozygous or compound heterozygous mutation in the PAM16 gene on chromosome 16p13.3.
Identifier: DOID:0112304
Synonyms: Chondrodysplasia, Megarbane-Dagher-Melki Type; Megarbane-Dagher-Melike type chondrodysplasia; Megarbane-Dagher-Melki type of spondylometaphyseal dysplasia; PAM16-RELATED CONDITION; SMDMDM; spondylometaphyseal dysplasia, Megarbane-Dagher-Melki type
Parent terms: is a autosomal recessive disease; is a spondylometaphyseal dysplasia; is a Facies; is a Multiple Abnormalities; is a Dwarfism; is a Developmental Disabilities
